Organism: Homo sapiens
Source: TFLink, small-scale evidence

Targets (35):
- MEP1A (meprin A subunit alpha): chromatin immunoprecipitation assay, inferred by curator [GTRD, IntAct_via_DoRothEA, ReMap, TRRUST]; PMID 29126285, 24234451, 27924024, 29087512, 22326557
- UGT2B15 (UDP glucuronosyltransferase family 2 member B15): chromatin immunoprecipitation assay, inferred by curator [GTRD, TRRUST]; PMID 20070244, 29087512, 27924024
- CLDN2 (claudin 2): inferred by curator [TFactS_via_DoRothea]; PMID 11934881, 22761861
- ACAT2 (acetyl-CoA acetyltransferase 2): inferred by curator [TRRUST]; PMID 16274362, 29087512
- SLC9A2 (solute carrier family 9 member A2): inferred by curator [ReMap, TFe_via_DoRothEA, TRRUST]; PMID 22458515, 29087512, 29126285, 11254504
- DSC2 (desmocollin 2): chromatin immunoprecipitation assay, electrophoretic mobility shift assay, inferred by curator [GTRD, HTRI, ReMap, TRRUST]; PMID 18819935, 29126285, 27924024, 29087512, 22900683
- SLC15A1 (solute carrier family 15 member 1): chromatin immunoprecipitation assay, inferred by curator [GTRD, TRRUST]; PMID 16616718, 29087512, 27924024
- APC (APC regulator of Wnt signaling pathway): chromatin immunoprecipitation assay, inferred by curator [GTRD, ReMap, TRRUST]; PMID 29126285, 23393221, 27924024, 24501326, 29087512
- ELMO3 (engulfment and cell motility 3): chromatin immunoprecipitation assay, inferred by curator [GTRD, ReMap, TRRUST]; PMID 29126285, 29087512, 20127720, 27924024
- MUC2 (mucin 2, oligomeric mucus/gel-forming): inferred by curator [HTRI, TFe_via_DoRothEA, TRRUST]; PMID 12559945, 22458515, 29087512, 22900683
- PTGS2 (prostaglandin-endoperoxide synthase 2): chromatin immunoprecipitation assay, inferred by curator [ReMap, TRRUST]; PMID 15013430, 29087512, 29126285
- MUC17 (mucin 17, cell surface associated): chromatin immunoprecipitation assay, inferred by curator [GTRD, ReMap, TRRUST]; PMID 29126285, 29087512, 16737958, 27924024
- ABCB1 (ATP binding cassette subfamily B member 1): inferred by curator [TRRUST]; PMID 29087512, 20699370
- FUT2 (fucosyltransferase 2 (H blood group)): chromatin immunoprecipitation assay, inferred by curator [GTRD, ReMap, TRRUST]; PMID 29087512, 29126285, 27924024, 22547830
- KLF4 (KLF transcription factor 4): chromatin immunoprecipitation assay, inferred by curator [GTRD, TFe_via_DoRothEA, TRRUST]; PMID 22458515, 29087512, 27924024, 23202735, 11521200
- GSK3B (glycogen synthase kinase 3 beta): chromatin immunoprecipitation assay, inferred by curator [GTRD, ReMap, TRRUST]; PMID 24501326, 29087512, 29126285, 27924024
- HEPH (hephaestin): chromatin immunoprecipitation assay, inferred by curator [GTRD, ReMap, TRRUST]; PMID 27924024, 29087512, 29126285, 15825077
- SP1 (Sp1 transcription factor): chromatin immunoprecipitation assay, inferred by curator [GTRD, ReMap, TRRUST]; PMID 29087512, 22580340, 29126285, 27924024
- GUCY2C (guanylate cyclase 2C): chromatin immunoprecipitation assay, inferred by curator [GTRD, ReMap, TFe_via_DoRothEA, TRRUST]; PMID 29126285, 22458515, 11684084, 27924024, 29087512
- AXIN2 (axin 2): chromatin immunoprecipitation assay, inferred by curator [GTRD, ReMap, TRRUST]; PMID 29126285, 23393221, 27924024, 24501326, 29087512
- UGT1A8 (UDP glucuronosyltransferase family 1 member A8): chromatin immunoprecipitation assay, electrophoretic mobility shift assay, inferred by curator [GTRD, HTRI, ReMap, TRRUST]; PMID 29126285, 15044625, 27924024, 29087512, 22900683
- SOAT2 (sterol O-acyltransferase 2): inferred by curator [TRRUST]; PMID 16274362, 29087512
- CDKN1A (cyclin dependent kinase inhibitor 1A): chromatin immunoprecipitation assay, inferred by curator [GTRD, TRRUST]; PMID 12970742, 29087512, 27924024
- UGT2B17 (UDP glucuronosyltransferase family 2 member B17): inferred by curator [TRRUST]; PMID 20070244, 29087512
- GSTP1 (glutathione S-transferase pi 1): chromatin immunoprecipitation assay, inferred by curator [GTRD, ReMap, TRRUST]; PMID 29087512, 22580340, 29126285, 27924024
- VDR (vitamin D receptor): chromatin immunoprecipitation assay, inferred by curator [GTRD, ReMap, TRRUST]; PMID 29126285, 29087512, 27924024, 16604479, 11450701, 16883525 and 1 more
- LCT (lactase): chromatin immunoprecipitation assay, electrophoretic mobility shift assay, inferred by curator [GTRD, HTRI, TFe_via_DoRothEA, TRRD_via_DoRothEA, TRRUST]; PMID 22458515, 11752324, 9148757, 27924024, 29087512, 22900683
- TFF3 (trefoil factor 3): chromatin immunoprecipitation assay, inferred by curator [GTRD, ReMap, TRRUST]; PMID 17182120, 29087512, 29126285, 27924024
- IGFBP3 (insulin like growth factor binding protein 3): chromatin immunoprecipitation assay, inferred by curator [GTRD, TRRUST]; PMID 29087512, 27924024, 17297462
- REG4 (regenerating family member 4): chromatin immunoprecipitation assay, inferred by curator [GTRD, ReMap, TRRUST]; PMID 29087512, 29126285, 27924024, 23133598
- DAND5 (DAN domain BMP antagonist family member 5): inferred by curator [TRRUST]; PMID 22580340, 29087512
- CDH17 (cadherin 17): chromatin immunoprecipitation assay, inferred by curator [GTRD, TFe_via_DoRothEA, TRRUST]; PMID 22458515, 15732140, 12404231, 27924024, 29087512, 20568120
- UGT1A10 (UDP glucuronosyltransferase family 1 member A10): chromatin immunoprecipitation assay, electrophoretic mobility shift assay, inferred by curator [GTRD, HTRI, ReMap, TRRUST]; PMID 29126285, 15044625, 27924024, 29087512, 22900683
- CFTR (CF transmembrane conductance regulator): chromatin immunoprecipitation assay, inferred by curator [GTRD, ReMap, TRRUST]; PMID 27924024, 29087512, 29126285, 22671145
- GSPT1 (G1 to S phase transition 1): chromatin immunoprecipitation assay, inferred by curator [GTRD, ReMap, TRRUST]; PMID 29087512, 22580340, 29126285, 27924024

Transcription factor: CDX2 (caudal type homeobox 2)
